maintenance of protein localization in endoplasmic reticulum
Canis lupus familiaris, Gene Ontology annotations

Any process in which a protein is maintained in the endoplasmic reticulum and prevented from moving elsewhere. These include sequestration within the endoplasmic reticulum, protein stabilization to prevent transport elsewhere and the active retrieval of proteins that escape the endoplasmic reticulum.

Identifier: GO:0035437
Synonyms: maintenance of protein localisation in endoplasmic reticulum; maintenance of protein localization in ER; maintenance of protein location in endoplasmic reticulum; maintenance of protein location in ER; protein-endoplasmic reticulum retention; protein-ER retention
Parent terms: is a maintenance of protein localization in organelle; part of protein localization to endoplasmic reticulum
Child terms with annotated genes: protein retention in ER lumen (8); SREBP-SCAP complex retention in endoplasmic reticulum (2)
Aspect: biological process
Evidence codes: IEA electronic annotation

Genes annotated directly (2):
- FREY1 (Frey regulator of sperm-oocyte fusion 1): involved in, IEA
- HSPA5 (heat shock protein family A (Hsp70) member 5): involved in, IEA

Further genes annotated to more specific terms (10):
ANKRD13C, ERLEC1, INSIG1, INSIG2, KDELR1, KDELR2, KDELR3, LOC609055, OS9, RER1
